Organism: Canis lupus familiaris
Source: Gene Ontology annotations
Aspect: biological process
Evidence codes: IEA electronic annotation

Genes annotated directly (3):
- AMPD1 (adenosine monophosphate deaminase 1): involved in, IEA
- AMPD2 (adenosine monophosphate deaminase 2): involved in, IEA
- AMPD3 (adenosine monophosphate deaminase 3): involved in, IEA

Further genes annotated to more specific terms (11):
- PFAS (phosphoribosylformylglycinamidine synthase)
- PAICS (phosphoribosylaminoimidazole carboxylase and phosphoribosylaminoimidazolesuccinocarboxamide synthase)
- ATIC (5-aminoimidazole-4-carboxamide ribonucleotide formyltransferase/IMP cyclohydrolase)
- A0A8I3NB76
- ADSL (adenylosuccinate lyase)
- A0A8I3NBQ2
- HPRT1 (hypoxanthine phosphoribosyltransferase 1)
- GART (phosphoribosylglycinamide formyltransferase, phosphoribosylglycinamide synthetase, phosphoribosylaminoimidazole synthetase)
- PPAT (phosphoribosyl pyrophosphate amidotransferase)
- PRTFDC1 (phosphoribosyl transferase domain containing 1)
- APRT (adenine phosphoribosyltransferase)

GO term: IMP biosynthetic process
The chemical reactions and pathways resulting in the formation of IMP, inosine monophosphate.
Identifier: GO:0006188
Synonyms: IMP anabolism; IMP biosynthesis; IMP formation; IMP synthesis
Parent terms: is a purine ribonucleotide biosynthetic process; is a purine ribonucleoside monophosphate biosynthetic process; is a IMP metabolic process
Child terms with annotated genes: 'de novo' IMP biosynthetic process (7); IMP salvage (7)
